ZNF441 (zinc finger protein 441)
Homo sapiens, ChEA3, Enrichr query co-occurrence library

Content: the 300 genes that most often appear with the factor in gene lists submitted for enrichment analysis

Co-occurring genes (299):
EGR1, SERPINB8, NCOA3, SMIM29, ZNF844, ARRDC3, ZNF91, TXNIP, ZNF440, SLFN5, ARRDC4, PLK2, ZNF439, GDF15, ZNF700, ZNF442, BHLHE40, HHAT, ZNF493, ZNF823, ZNF117, SESN3, AURKB, ZNF253, CADPS2,
ZNF107, PRNP, ZNF136, PIK3R1, ARHGAP42, ZNF763, PAG1, CREBRF, CPA4, HOOK1, ATF3, SYNE1, SORL1, PCDHB16, ZNF248, BTG2, MTUS1, ZNF443, ANXA1, DLEC1, ZNF528, ZNF627, ARID5B, CELSR1, LRIG1,
ZC3H6, ABCA5, PPP1R15A, FZD9, TRIB3, LCOR, MAN1A1, ZDBF2, PXDN, CXCL10, ZNF615, ZNF92, ZNF708, ZNF85, ZNF44, CDKN1A, ZFP30, MBNL2, ZNF93, ZNF429, COLEC11, ZNF675, ZNF780B, ZNF569, HDAC9,
GNG2, ZNF10, JUN, PDPK1, PIGU, CCPG1, PRKACB, NFIA, POLR1G, MAML2, CDH2, SAMD9, NRCAM, METAP2, ZNF606, HECA, ATOSA, ZNF83, FGFR1, ZNF420, ZNF404, ZNF709, ZNF491, ZNF43, GPCPD1,
GADD45A, ARL4C, CACNA1A, BIRC3, DDIT4, TRPS1, ZNF563, PDE5A, FRY, TBC1D9, TMEM170B, SENP7, ZNF302, ZNF433, CD44, KLF10, NEAT1, TENT5C, CCNG2, PCDHGA5, AKAP12, VCAN, KLHL24, CEP126, MAP1B,
TGFBR3, ZNF546, SOCS2, CYP1B1, KLF12, PRKCSH, MLLT11, SLC44A5, HMGB2, B3GNT2, CXCR4, APOLD1, H2AC6, DUSP12, SETBP1, ZNF14, ZNF506, SLC16A14, PDE3B, SLC16A6, ARID4A, FOS, RETREG1, PREPL, RNF125,
CEMIP2, FAM111B, ZNF626, EPHA4, CHD6, SLC7A11, MEGF9, CREB5, ZFP28, ZFP90, ERN1, KLF5, ZBTB20, SYNE3, VSIG2, HOOK2, DUSP4, HIVEP1, ZNF780A, RIPOR2, DDR2, DST, TSHZ2, SYT11, ZNF25,
INPP4B, HERPUD1, TNFAIP3, VEGFA, RGS2, SGMS2, ADAMTS6, ZNF558, ATP2B4, ADM, LYST, CFAP44, TP53INP1, ZNF701, ZNF568, ZNF37A, USP53, ERRFI1, ASNS, ENDOD1, IL6ST, MALAT1, ZNF432, ZNF594, ZNF518A,
ZNF682, BMPR2, ASPM, TET2, FOSL2, ZFHX3, REV3L, SESN1, CITED2, DDIT3, SPEF2, MAFF, IFIT1, JUNB, AKT3, CDK6, CKAP2, CSRNP1, TSC22D3, IDS, SNTB1, BRWD1, CDC42EP3, ZNF347, AFF3,
MGAT4A, ANKRD36, RHOBTB3, LMO7, NCALD, DZIP3, NRIP1, ZNF804A, RESF1, ZNF181, ZNF680, SLC40A1, GUCY1A1, PKN1, DPYSL2, PLXNC1, MYLIP, ENC1, FBXO32, ZNF566, ZNF160, ZNF254, ZNF100, PCMTD2, AHNAK,
SCN2A, MBNL1, CPEB2, SLC2A3, SLC7A5, GSTA4, ATRX, DUSP6, OSER1, PGF, ARHGEF3, IL1RAP, RFX3, ZNF256, TMT1A, GADD45B, PLXNA2, PCMTD1, MYBL1, KNL1, THBS1, RBAK, RAB30, DDX60, PHACTR2,
SGK1, SLC16A7, TOP2A, PLCL2, ZNF382, CXCL8, IQGAP2, LONRF2, RGS5, NBEA, SAMD9L, SLC1A4, JMY, KCTD12, IL7R, SATB1, FEM1C, ZNF331, ZNF480, ZNF585B, ZNF600, FANCA, ITM2C, ABCA1
